lethality at weaning
Mus musculus, Mouse Genome Informatics, Mammalian Phenotype annotations of single-gene genotypes

premature death at weaning age, often due to the inability to make the transition to solid food

Identifier: MP:0008569
Synonyms: weanling lethality
Parent terms: is a abnormal survival
Child terms with annotated genes: lethality at weaning, complete penetrance (50); lethality at weaning, incomplete penetrance (47)

Genes whose perturbation gives this phenotype (2):
- Ednrb (endothelin receptor type B): Ednrb<s-2Btlr>/Ednrb<s-2Btlr>
- scrny: scrny/scrny

Further genes annotated to more specific terms (90):
Dsg3, Dock1, Scn1b, Nes, Colq, Tmeff2, Gfus, Htr2c, Pax5, Hoxa2, Tgfb1, Atp8a2, Vipr1, Map3k11, Psap, Slc35c1, Itpr1, Twsg1, Hpse2, Och, Sox10, cod, Grid2, Syt2, Sfn,
Bckdk, hpc, Pax8, Tarbp2, Ctsd, Dab1, fa, Clcn3, tbyl, Stat1, Dph1, Neb, Rora, Gsx1, Plp1, Gabrb3, Slc6a5, Dnm2, Relb, Pmp22, Tshr, Tal2, Hey2, Vax1, Nfix,
Zbtb20, Ostm1, Cntnap1, Ercc1, Stambp, Kit, Asnsd1, Pfkm, cls, Snap91, Zfp423, Fgf9, Egr2, Bcl11b, Sema3a, Stx1a, Cntn1, Ccr10, Elp2, Nemf, Myo5a, Cacna1a, Dbi, Plcb1, Kcnj6,
Gabrg2, Slc9a1, psrt, Slc17a7, Slc5a1, Reln, Sirt6, Lpin1, Ercc4, Ptprc, Hcn2, Mmp14, Foxp3, Dnah5, Fgfr3
